Compound: N-[2-(2-IODO-5-METHOXY-1H-INDOL-3-YL)ETHYL]ACETAMIDE
Species: Homo sapiens
Database: DGIdb

Targets (6):
- CYP3A4 (cytochrome P450 family 3 subfamily A member 4): DTC
- MTNR1A (melatonin receptor 1A): agonist; GuideToPharmacology
- MTNR1B (melatonin receptor 1B): agonist; GuideToPharmacology
- CYP2C19 (cytochrome P450 family 2 subfamily C member 19): DTC
- CYP1A2 (cytochrome P450 family 1 subfamily A member 2): DTC
- CYP2D6 (cytochrome P450 family 2 subfamily D member 6 (gene/pseudogene)): DTC
